regulation of response to external stimulus (GO:0032101)
Danio rerio, FishEnrichr library GO Biological Process 2018

Set type: genes annotated to a Gene Ontology biological process

Genes (23):
- atg5 (ATG5 autophagy related 5 homolog (S. cerevisiae))
- bcl6aa (BCL6 transcription repressor aa)
- becn1 (beclin 1, autophagy related)
- brd4 (bromodomain containing 4)
- casp23 (caspase 23, apoptosis-related cysteine peptidase)
- caspa (caspase a)
- caspb (caspase b)
- caspbl (caspase b, like)
- cav1 (caveolin 1)
- cnbpa (CCHC-type zinc finger, nucleic acid binding protein a)
- col12a1a (collagen, type XII, alpha 1a)
- col12a1b (collagen, type XII, alpha 1b)
- efnb2a (ephrin B2a)
- hic1 (HIC ZBTB transcriptional repressor 1)
- il22 (interleukin 22)
- irf1b (interferon regulatory factor 1b)
- otud7b (OTU deubiquitinase 7B)
- sbno2a (strawberry notch homolog 2a)
- serpinc1 (serpin peptidase inhibitor, clade C (antithrombin), member 1)
- setd6 (SET domain containing 6, protein lysine methyltransferase)
- si:ch211-253b8
- si:ch73-63e15
- si:dkey-37f18
